Disease: autosomal recessive intellectual developmental disorder 12
Species: Danio rerio
Database: Alliance of Genome Resources disease annotations
Description: An autosomal recessive intellectual developmental disorder that has material basis in homozygous mutation in the ST3GAL3 gene on chromosome 1p34.
Identifier: DOID:0081180
Synonyms: intellectual disability, autosomal recessive 12; mental retardation, autosomal recessive 12; MRT12
Parent terms: is a autosomal recessive intellectual developmental disorder
Evidence codes: IEA electronic annotation

Associated genes (2):
- st3gal3a (ST3 beta-galactoside alpha-2,3-sialyltransferase 3a): implicated via orthology, IEA based on ST3GAL3 (Hsa)
- st3gal3b (ST3 beta-galactoside alpha-2,3-sialyltransferase 3b): implicated via orthology, IEA based on ST3GAL3 (Hsa)
